Organism: Mus musculus (genes given as human orthologs)
Source: Harmonizome dataset MPO Gene-Phenotype Associations
Set type: phenotype
Association: gene-phenotype associations from phenotyping studies of knockout mice
Measurement: association by various assays depending on phenotype

Genes (773):
ABL1, ACAN, ACP2, ACP5, ACTA1, ACVR1, ACVR2A, ACVR2B, ADAMTS2, ADAMTS6, AFF3, AGAP1, AKR1A1, ALDH1A3, ALKBH1, ALPL, ALX1, ALX4, AMBN, AMELY, AMER1, ANKH, ANKRD11, ANKRD13A, ANO6,
ANP32B, ANTXR1, ANXA1, AP2B1, APAF1, APC, ARHGAP1, ARID4A, ARID5B, ARL4D, ARL6, ARL6IP5, ARPC2, ARSB, ASXL1, ASXL2, ATF4, ATMIN, ATP7A, ATPAF2, ATR, ATXN1, ATXN1L, ATXN7, AXIN1,
AXIN2, BAG3, BARX2, BAZ1B, BCL11B, BLZF1, BMAL1, BMP1, BMP4, BMP5, BMP6, BMP7, BMPER, BMPR1B, BMPR2, BNC2, BPNT2, BRAF, BRCA2, BRD4, BRDT, BTG2, BUB1B, C10orf120, CACNA1S,
CACNA2D2, CACNB1, CASK, CASP3, CASR, CBFB, CBX2, CBX5, CCDC39, CCN2, CCN3, CCND1, CCR10, CDC14B, CDK5RAP2, CDKN1C, CDO1, CDON, CDX1, CDX2, CDX4, CELSR1, CEP290, CHAT, CHD2,
CHD7, CHRD, CHRNA1, CHST11, CHSY1, CHUK, CISD2, CITED2, CLCN1, CLCN3, CLCN5, CLCN7, CLEC3B, CLP1, CLU, CNBP, CNP, CNTNAP1, COA5, COL10A1, COL11A1, COL11A2, COL12A1, COL18A1, COL1A1,
COL1A2, COL27A1, COL2A1, COL5A2, COMMD3-BMI1, CPAP, CPLANE1, CREB3L1, CREB3L2, CREBBP, CRKL, CRTAP, CSF1, CSF1R, CSGALNACT1, CSRNP1, CTNNB1, CTNNBIP1, CTSK, CYCS, CYP26A1, CYP26B1, CYP51A1, DAAM2, DACT1,
DCHS1, DCTN5, DDR1, DDR2, DEAF1, DERL2, DHRS3, DIAPH1, DISP1, DKK1, DLG1, DLK1, DLL1, DLL3, DLX1, DLX2, DLX5, DLX6, DMD, DMP1, DMRT2, DMRT3, DNAAF3, DNAAF4, DNAH11,
DNAH5, DNAI1, DNASE1L2, DNM3OS, DNMT3B, DPCD, DPH1, DPPA4, DRC1, DSCAM, DSCC1, DUSP3, DUSP4, DUSP6, DVL2, DVL3, DYM, DYNC2H1, E2F4, E2F5, E2F6, ECE1, EDA, EDN1, EDNRA,
EDNRB, EFEMP1, EFNA1, EFNB1, EGFR, EGR2, EGR3, EHD1, EIF2AK3, EIF4H, EMX2, EN1, ENPP1, EPCIP, EPG5, EPHA2, ERCC1, ERCC2, ERF, ESCO1, ESR1, EVC, EVC2, EWSR1, EXOC3L2,
EYA1, FAM20C, FANCA, FAT4, FBLN1, FBN1, FBXO11, FBXO45, FGF18, FGF23, FGF3, FGF9, FGFR1, FGFR2, FGFR3, FGFRL1, FIGN, FKBP8, FKRP, FLNA, FLNB, FLVCR1, FOS, FOSL2, FOXA2,
FOXC1, FOXC2, FOXF2, FOXG1, FOXI1, FOXI3, FRAS1, FREM1, FSHR, FST, FSTL1, FTO, FUOM, FUZ, FZD9, GAA, GAD1, GAS1, GATA3, GATM, GBX2, GDF11, GDF6, GGT1, GJA1,
GJB2, GLCE, GLG1, GLI2, GLI3, GLRB, GNAI3, GNPTAB, GPC3, GPR87, GRB2, GRHL2, GRHL3, GRM1, GSC, GSK3A, GSK3B, GTF2IRD1, GUSB, HAND2, HAPLN1, HAT1, HDAC2, HDAC4, HDAC8,
HECTD1, HELLS, HES7, HHAT, HIC1, HIP1, HMX1, HOXA1, HOXA10, HOXA11, HOXA2, HOXA3, HOXA4, HOXA5, HOXA6, HOXA9, HOXB13, HOXB2, HOXB3, HOXB4, HOXB5, HOXB6, HOXB7, HOXB8, HOXB9,
HOXC10, HOXC13, HOXC4, HOXC6, HOXC8, HOXC9, HOXD1, HOXD10, HOXD11, HOXD13, HOXD3, HOXD4, HOXD8, HOXD9, HRAS, HS2ST1, HSPG2, HTT, HYAL2, HYDIN, IDS, IDUA, IFNG, IFT25, IFT27,
IFT38, IFT57, IFT80, IFT88, IGF2, IGF2R, IHH, IL10, IL12B, IL4, INHA, INHBA, INPP5E, INS, IRAK3, IREB2, IRF6, ISL1, ITGA7, ITGB1, ITGB1BP1, ITPK1, JAG2, JAM3, JARID2,
JMJD1C, KAT14, KAT2A, KAT6A, KAT6B, KCNJ2, KDM4B, KDM6A, KDM7A, KIAA1217, KIF14, KIF1B, KIF7, KL, KLF2, KMT2A, KMT5B, KY, L1CAM, LAMA2, LAMA5, LARGE1, LASP1, LBR, LEF1,
LFNG, LLGL1, LMNA, LMNB1, LMO4, LMX1A, LMX1B, LPAR4, LRIG1, LRP2, LRP5, LRP6, LTBP1, LTBP3, MAFB, MAP3K4, MAPK6, MARCKS, MAST4, MBNL2, MBOAT7, MBTD1, MDFI, MECOM, MECP2,
MED31, MEF2C, MEGF8, MEOX1, MESP2, MGAT2, MIR140, MKS1, MLLT3, MMP14, MMP16, MMP2, MN1, MNT, MSGN1, MSI1, MSX1, MSX2, MTA1, MTA2, MTF2, MTHFR, MTM1, MUSK, MYCN,
MYF5, MYF6, MYH1, MYH10, MYMK, MYOG, MYSM1, NABP2, NACC1, NAGLU, NAPA, NCDN, NDC1, NDRG2, NDST1, NDUFS4, NEB, NEK1, NELL1, NEU1, NFIC, NFIX, NIPBL, NKD1, NKX3-2,
NME5, NME7, NOG, NOTCH1, NOTCH3, NOTO, NPHP3, NPPC, NPR2, NPR3, NR6A1, NRARP, NSD2, NSDHL, NSUN2, NXN, OAS1, OSTM1, OTULIN, OTX1, OTX2, PAK1IP1, PAPPA2, PAPSS2, PARL,
PAX1, PAX3, PAX6, PAX7, PAX8, PAX9, PBX1, PC, PCGF2, PCMT1, PCSK5, PCSK6, PDGFC, PDGFRA, PDPK1, PDS5A, PDS5B, PEX11B, PEX2, PEX3, PFAS, PGAP1, PHC1, PHC2, PHEX,
PHF14, PHF20, PHOSPHO1, PIGA, PIP4K2B, PITX1, PITX2, PKD1, PKDCC, PLA2G6, PLAGL1, PLCB1, PLP1, PLXND1, PNN, POFUT1, POLG, PORCN, POSTN, POU3F3, POU3F4, PPIB, PPP5C, PPT1, PRDM16,
PRICKLE1, PRKD3, PRKG2, PRKN, PRKRA, PRRX1, PSAP, PSEN1, PSIP1, PTCH1, PTH, PTH1R, PTHLH, PTK7, PTPN11, PTPN9, PYGO2, PYY, QRFPR, RAB23, RAF1, RAI1, RARA, RARB, RARG,
RB1, RC3H1, RETREG3, RFNG, RGMA, RING1, RIPPLY1, RIPPLY2, RLBP1, RND3, RNF2, ROBO1, ROR2, RPGRIP1L, RPL24, RPL38, RPS6KA3, RPS7, RSPO2, RTF1, RUNX2, RUNX3, RXRA, RYK, RYR1,
SAFB, SALL4, SAMD4A, SATB2, SC5D, SCHIP1, SCMH1, SCN8A, SCUBE1, SEC23A, SELENON, SEMA3A, SETD1A, SETD5, SETMAR, SF3B1, SF3B2, SFN, SFRP2, SGPL1, SGSH, SH3BP2, SH3GL2, SH3PXD2B, SHH,
SHROOM3, SIK3, SIM2, SIRT1, SIRT6, SIRT7, SIX1, SIX3, SKI, SLC18A3, SLC20A2, SLC25A21, SLC25A30, SLC26A2, SLC27A4, SLC30A5, SLC35D1, SLC39A13, SLC39A14, SLC44A5, SLC4A4, SLX4, SMAD2, SMAD3, SMARCA4,
SMARCAD1, SMARCAL1, SMC3, SMG1, SMN1, SMPD3, SMS, SMURF2, SOCS7, SOS1, SOSTDC1, SOX11, SOX5, SOX6, SOX9, SP3, SP7, SP8, SPEF2, SPG7, SPNS2, SPRY4, SQSTM1, SRA1, SRC,
SSBP3, STAG1, STARD5, STK36, SUCO, SUFU, SULF1, SULF2, SUMF1, SUPV3L1, SUZ12, SYNE1, SYTL1, TAB1, TACC3, TAPT1, TASP1, TBX1, TBX15, TBX18, TBX22, TBX6, TBXT, TCF15, TCOF1,
TENM4, TERC, TERT, TFAP2A, TFPI, TGFB1, TGFB2, TGFBR1, TGFBR2, TGFBR3, TGIF1, THBS1, THBS2, THRA, THRB, TIMM23, TIPARP, TM9SF4, TMEM107, TMEM67, TNF, TNFRSF11A, TNFRSF11B, TNFSF11, TOM1L2,
TOP2B, TP53, TP53BP2, TP63, TP73, TRAF4, TRAFD1, TRIP11, TRPM6, TRPS1, TSHZ1, TTC21B, TTN, TULP3, TWIST1, TWSG1, TYRP1, UBA2, UBE3B, UCHL1, UNCX, USP14, VANGL2, VCP, VEGFA,
WDR19, WDR35, WFIKKN1, WNT1, WNT3A, WNT5A, WNT7A, WNT9A, XBP1, XPNPEP1, XYLT1, YBX1, ZBTB16, ZC3HC1, ZDHHC13, ZEB1, ZFAND5, ZIC1, ZIC2, ZIC3, ZIC5, ZMPSTE24, ZNF521

Set: abnormal axial skeleton morphology
An abnormality of the axial skeleton, which comprises the skull, the vertebral column, the ribs and the sternum. (Human Phenotype Ontology, HP_0009121)
Link: http://www.informatics.jax.org/searches/Phat.cgi?id=MP:0002114
